# diakinesis progression during oogenesis variant WBPhenotype:0001948

Organism: Caenorhabditis elegans
Source: WormEnrichr library RNAi Phenotypes WormBase 2018
Set type: genes associated with a phenotype

Genes (76):
- act-1 (Actin-1)
- act-3 (Actin-3)
- act-5 (Actin)
- arf-5 (ADP-ribosylation factor)
- atln-1 (GB1/RHD3-type G domain-containing protein)
- atp-1 (ATP synthase subunit alpha, mitochondrial)
- atp-3 (Oligomycin sensitivity conferral protein)
- atp-4 (ATP synthase-coupling factor 6, mitochondrial)
- atx-2 (Ataxin-2 homolog;Sm domain-containing protein)
- cbd-1 (Chitin-binding domain protein cbd-1)
- cgh-1 (ATP-dependent RNA helicase cgh-1)
- copa-1 (Coatomer subunit alpha)
- copb-1 (Coatomer subunit beta)
- copz-1 (putative coatomer subunit zeta)
- E03H4.8 (COPA/B second beta-propeller domain-containing protein)
- F21D5.7 (Signal recognition particle 54 kDa protein)
- F29G6.1 (Kazal-like domain-containing protein)
- F49C12.12 (DUF1648 domain-containing protein;Ribonuclease kappa)
- F59C6.12 (UPF0598 protein F59C6.12)
- fdps-1 (Farnesyl pyrophosphate synthase)
- gbf-1 (Golgi-specific brefeldin A-resistance guanine nucleotide exchange factor 1 homolog)
- gck-1 (Germinal center kinase 1;non-specific serine/threonine protein kinase)
- ggtb-1 (putative geranylgeranyl transferase type-2 subunit beta)
- hmgs-1 (Hydroxymethylglutaryl-CoA synthase)
- ifg-1 (MIF4G domain-containing protein)
- kdp-1 (KASH (Klarsicht/ANC-1/Syne Homology) Domain Protein)
- kin-18 (Serine/threonine-protein kinase SULU)
- lam-2 (Laminin-like protein lam-2)
- let-711 (CCR4-NOT transcription complex subunit let-711)
- lin-3 (EGF-like domain-containing protein;Protein lin-3)
- mpk-1 (Mitogen-activated protein kinase mpk-1)
- ndub-10 (NADH dehydrogenase)
- nmt-1 (Glycylpeptide N-tetradecanoyltransferase;putative glycylpeptide N-tetradecanoyltransferase)
- nsf-1 (Vesicle-fusing ATPase)
- nud-1 (Nuclear migration protein nudC)
- oops-1 (OOcyte Partner of Spe-11 (oops-1))
- orai-1 (Protein orai)
- ostd-1 (Dolichyl-diphosphooligosaccharide--protein glycosyltransferase subunit 2)
- pas-6 (Proteasome subunit alpha type-1)
- pat-3 (Integrin beta pat-3)
- pat-4 (Integrin-linked protein kinase homolog pat-4)
- pbs-1 (Proteasome subunit beta)
- pbs-5 (Proteasome subunit pbs-5)
- perm-2 (uncharacterized protein)
- pod-1 (Coronin-7)
- rab-1 (RAB family)
- ribo-1 (Dolichyl-diphosphooligosaccharide--protein glycosyltransferase subunit 1)
- rme-2 (EGF-like domain-containing protein)
- rpn-1 (26S proteasome non-ATPase regulatory subunit 2)
- rpn-2 (26S proteasome non-ATPase regulatory subunit 1)
- rpn-3 (26S proteasome non-ATPase regulatory subunit 3)
- sar-1 (Small COPII coat GTPase SAR1)
- sec-12 (WD_REPEATS_REGION domain-containing protein)
- sec-24.1 (Protein transport protein Sec24C)
- sec-61.A (Translocon Sec61/SecY plug domain-containing protein)
- slx-1 (Structure-specific endonuclease subunit SLX1 homolog)
- snap-1 (Alpha-soluble NSF attachment protein;C2H2-type domain-containing protein)
- snap-29 (Soluble NSF attachment protein 29)
- snr-1 (Small nuclear ribonucleoprotein Sm D3)
- snr-6 (putative small nuclear ribonucleoprotein E)
- spcs-2 (Signal peptidase complex subunit 2)
- spcs-3 (Signal peptidase complex subunit 3)
- stt-3 (Dolichyl-diphosphooligosaccharide--protein glycosyltransferase subunit stt-3)
- syx-4 (Putative syntaxin-4)
- uba-1 (E1 ubiquitin-activating enzyme)
- ubq-1 (Ubiquitin-related)
- vha-1 (V-type proton ATPase 16 kDa proteolipid subunit c 1)
- vha-10 (putative V-type proton ATPase subunit G)
- vha-13 (V-type proton ATPase catalytic subunit A)
- vha-16 (V-type proton ATPase subunit)
- vha-19 (V-type proton ATPase subunit S1)
- vha-2 (V-type proton ATPase 16 kDa proteolipid subunit c 3)
- vha-4 (V-type proton ATPase 21 kDa proteolipid subunit c'')
- vha-8 (V-type proton ATPase subunit E)
- vha-9 (putative V-type proton ATPase subunit F)
- wee-1.3 (Membrane-associated tyrosine- and threonine-specific cdc2-inhibitory kinase wee-1.3)
